Organism: Homo sapiens
Source: Harmonizome dataset PFOCR Pathway Figure Associations 2024
Set type: pathway
Association: protein-pathway associations extracted from figures in published literature
Measurement: association by literature curation

Genes (11):
- BRCA1 (BRCA1 DNA repair associated)
- CD47 (CD47 molecule)
- CDC42 (cell division cycle 42)
- CEBPA (CCAAT enhancer binding protein alpha)
- EGFR (epidermal growth factor receptor)
- FNBP1 (formin binding protein 1)
- GHRHR (growth hormone releasing hormone receptor)
- GRM7 (glutamate metabotropic receptor 7)
- MSH2 (mutS homolog 2)
- OCEL1 (occludin/ELL domain containing 1)
- UBB (ubiquitin B)

Gene set: PMC2703816__F3
Identification of neuronal target genes for CCAAT/Enhancer Binding Proteins. (Pathway Figure Optical Character Recognition, )
Study: PMC2703816
Link: https://pfocr.wikipathways.org/figures/PMC2703816__F3.html
